Cytostome
Homo sapiens, Harmonizome dataset COMPARTMENTS Text-mining Protein Localization Evidence Scores 2025

Stable, specialized structure for the ingestion of food by the cell into phagosomes. (Gene Ontology, GO_0031910)

Link: http://amigo.geneontology.org/amigo/term/GO:0031910
Set type: cellular component
Association: protein-cellular component associations from automated text-mining of biomedical literature
Measurement: association by text-mining

Genes (295):
UBP1 CSE1L VPS45 EPS15 RAB5A CORO7-PAM16 RAB5B ATAD1 XPO1 MYOF FBF1 KLHL8 DHFR SPEF1 LCN8 SASS6 STX12 MTR CLTCL1 PHF12 CLTC SCFD1 STX16 DHFR2 MBOAT1
KDELR1 MYOC DOLK MXRA8 RAB5C TAMALIN SUB1 LINS1 WIPI1 GPR158 TFAP2A PHF13 CLASP1 RTN4RL2 CTSL RTN4RL1 PRB2 STX6 MTLN APEH TTC7A MYH14 RNPEP DNAJB1 STX5
ZMYND10 HSPA4 RAB18 CETN2 EIF2S1 TFRC CLASP2 HSP90AA1 FBL PIK3C3 PHEX SRMS KEAP1 INPP4A RAB7B RAB11A PPA1 TMEM115 RPS10 EPS15L1 RAB1B DNAH8 PNPLA1 MYO1B UMPS
FRRS1L SEC24B DHODH NPC1 TCF20 TMEM11 RANGAP1 KDELR2 PI4KB LDLR TNFRSF19 AKR1C2 CD2AP GAS2 POLH YKT6 TMEM37 CLSTN1 PIK3CB PIK3CG CUL3 SH3KBP1 EMG1 SUMF2 PIK3CA
ATP12A ATP4A EIF2AK4 NEXN IGFBP2 SNAP91 PHF6 PKN1 OMG RAB6A PIKFYVE SENP2 PRH1 ERV3-1 ERVFRD-1 PRH2 DDX60L AZIN2 SORT1 PRDX5 NKTR CLINT1 SLC38A11 TEPSIN EEF2
PDXK FAM20C SEC61A2 NMD3 TGFBRAP1 CFL2 MAP7D3 MYC TBL1X MAGI1 LAMP2 USP1 HSPA1A LMLN SEC61A1 WDCP VPS72 ART5 PXDNL PXDN YWHAG RAB1A ERVW-1 DCP2 PKM
NTN3 VPS39 NPC2 CTSV KLHL13 PLTP HPX CALM3 CABP5 MST1R PMCH REXO4 SLC25A21 EPN3 LYPLA1 PRDX2 SPINK1 CDC50B GOLPH3 NDUFAF3 FLOT1 HEPH CDKL1 EPN2 NUDT2
LAP3 CFAP298 STOM PFKM SCGB1D2 CD99 NCF4 FMN2 AP5S1 TXN2 ACCS MBL2 ARPC5 CCL7 PLPBP PAFAH1B3 UPB1 GOT1L1 PRKD3 PRKD2 GABARAPL2 INTS5 EEA1 MKRN2 NCR1
LOC100288966 SNRNP40 VPS26A CLTA GABARAPL1 PAFAH1B2 GOLT1A ADCY10 RTN4 STX10 GAPDH HERC4 PRKD1 ADAT3 INPP5D CD9 HSP90AB1 DNPEP ATG4C FMC1-LUC7L2 CALML6 CALML4 ABCB4 CALML5 CALML3
ARPC5L SVBP LUC7L2 RGS7BP TCEAL1 ALAD ALAS1 PFN4 R3HCC1L ASAP1 PFN3 ATG4D CUEDC2 PITRM1 PLG C1QA PCSK6 MTAP ATG4A CST8 HSF4 C1QL2 ZNF77 CCNL2 PPY
DOK5 SDHB HSPA1B DLC1 ARFIP1 MAPRE1 AP2B1 PYDC1 POLG2 CD81 PRUNE1 EPC1 POFUT2 KLK15 FIG4 LYPLA2 IDH1 PGM5 AIF1 MSH2 MYH13 PARP16 RANBP2 NME2 SLC7A4
GATD3 RAB7A ARL8A PFDN2 HPRT1 MCOLN1 CAPN6 ACOT12 ADAM7 RPL4 SLC39A12 PROC ACO1 TASP1 ESPL1 AP5M1 HSPA5 SCARB1 DDI1 ENTPD2
